Organism: Saccharomyces cerevisiae S288C
Source: Saccharomyces Genome Database phenotype annotations

Genes whose perturbation gives this phenotype (1):
- ISC1 (inositol phosphosphingolipid phospholipase): null, classical genetics, acetic acid (140mM), mitochondrial phytosphingosine 1-phosphate levels increased relative to wild-type in acetic acid-tre PMID:29496584

Phenotype: chemical compound accumulation: increased (phytosphingosine 1-phosphate)
Parent terms: is a chemical compound accumulation: increased
